# aortic valve stenosis

Organism: Homo sapiens
Source: Harmonizome dataset DISEASES Text-mining Gene-Disease Association Evidence Scores
Set type: disease
Association: gene-disease associations from automated text-mining of biomedical literature
Measurement: association by text-mining

An aortic valve disease that has_physical_basis_in incomplete opening of the aortic valve. (Human Disease Ontology, DOID_1712)

Genes (269):
ELN, PDLIM1, ACE, VWF, GTF2IRD1, GTF2I, ADRB1, SPP1, NPPA, BMP2, CRP, HGD, LIMK1, CNMD, JAG1, NPPB, ADRB2, FBN1, SPTBN1, SP7, SLC6A1, EXTL3, CALN1, NELFA, MMP2,
NFATC1, TNNI3, ACYP1, TNNT2, DNAH8, RUNX2, TNFRSF11B, MMP9, MYL2, NOTCH1, ACYP2, ACP6, TIMP1, REN, SOX9, NOS3, FBLN1, MMP1, PTGDR, MGP, APOB, CPLX4, TNC, TGFB1, EFS,
MYH6, ELP1, PRKAB2, APOC4, PLN, BUD23, PRB3, NSUN5, TIMP2, LDLR, RGS18, IGLV1-36, ITGB1BP2, AHSG, BGLAP, ALPL, BCL7B, APOA1, CITED2, GATA5, UBR5, PLAC8, TTN, ALPG, ALPP,
TBL2, ICAM1, GFPT2, GLS, VCX, LRSAM1, IGLV1-47, FN1, GH2, CMA1, VCX2, PDZK1IP1, NPPC, GATA4, CD68, IBSP, F3, VCX3B, OBSCN, FBLN5, COG2, TPM1, MYH7, PROM1, VCX3A,
APOE, BAZ1B, AGTR1, LUM, DCN, NFAT5, HES5, NFATC4, ZMYM3, EDN1, RCAN1, HP, EHD1, TNFRSF14, HPR, TBX1, BAMBI, GALNT2, JARID2, APLNR, HBA2, JPH2, TIMP4, MYOM2, MPP3,
VARS1, KLF15, FMOD, MTHFD1L, GLS2, BCL7A, WDR20, MYL12B, BGN, TLR4, CCNDBP1, HBA1, KNG1, CCL2, TIMP3, PGRMC1, ADAMTS13, GATA6, SRGAP3, CTSV, OGN, ACTN1, ZIC3, NPHS2, AKT1,
AGT, COL18A1, PRAMEF6, USO1, CYREN, TFAP2C, VPS13D, TPTE, MMP14, PRAC1, PLTP, MUS81, ATP2A3, GALNS, C1orf174, SLC30A2, TBX20, LIN7A, AUTS2, SELP, TXNIP, AK2, SPARC, FAM131C, VCAM1,
MLC1, HPD, MON1A, PTH, BMF, PDE3A, IGLV2-8, PRRC2A, FBLN2, BCL9, MMP3, GJA1, SLC6A7, TUBGCP4, SMAD2, FBN2, TAS1R1, MYBPC3, PIR, TNFSF11, LACTB, PNKD, TLR2, ALB, NRAS,
IL6, LY6E, TMEM245, EDN3, PERP, ATP2A2, AURKAIP1, MYO7A, EFEMP2, F8, BMP4, OR10K2, LPA, MTTP, PTPRF, ESPN, OGA, PEX10, ALYREF, CD34, GAPDH, WNT3A, LAX1, ACTC1, KLHL17,
THBS4, ENO3, BLVRA, UST, KCNA2, KRAS, LEMD3, PDS5B, IDS, CALCA, GRIA3, OPN3, MPG, MYL3, IGLV3-10, HIP1, RERE, TERF2, DLX5, PRKAG2, CS, LSR, HYAL1, GDF15, AGER,
CORIN, VEGFA, JUNB, GJC1, FOS, SLC50A1, NPC1L1, IL18, HRAS, NOX4, PICALM, PTPN11, ZKSCAN7, MLXIPL, NOS1, CKM, MAF, SCN5A, KCNQ1
